# Rfx5

Organism: Mus musculus
Source: miEAA, miRTarBase mature

microRNAs (2):
- mmu-miR-149-5p
- mmu-miR-425-5p
